11-cis-retinol dehydrogenase (NADP+) activity
Rattus norvegicus, Gene Ontology annotations

Catalysis of the reaction: 11-cis-retinol + NADP+ = 11-cis-retinal + NADPH + H+.

Identifier: GO:0102354
Parent terms: is a alcohol dehydrogenase (NADP+) activity
Aspect: molecular function
Evidence codes: ISO sequence orthology

Genes annotated directly (3):
- Rdh14 (retinol dehydrogenase 14): enables, ISO
- Rdh12 (retinol dehydrogenase 12): enables, ISO
- Rdh11 (retinol dehydrogenase 11): enables, ISO
